Organism: Mus musculus
Source: Alliance of Genome Resources disease annotations
Evidence codes: IEA electronic annotation; TAS traceable author statement

Associated genes (8):
- Lrp5 (low density lipoprotein receptor-related protein 5): implicated, TAS (Lrp5<tm1Dgen>) PMID:33497368; TAS (Lrp5<tm1Dgen>) PMID:27524797; TAS (Lrp5<r18>) PMID:18263894; 1 more
- Fzd4 (frizzled class receptor 4): implicated, TAS (Fzd4<tm1Nat>) PMID:33497368; TAS (Fzd4<tm1Nat>) PMID:20159112 | implicated via orthology, IEA based on fzd4 (Dre)
- Zfp408 (zinc finger protein 408): implicated via orthology, IEA based on znf408 (Dre)
- Capsl (calcyphosine-like): implicated, TAS (Capsl<em1Xjz>) PMID:39264149
- Ndp (Norrie disease (pseudoglioma) (human)): implicated, TAS (Ndp<tm1Wbrg>) PMID:20159112
- Cdh5 (cadherin 5): implicated, TAS (Cdh5<tm1Dvst>) PMID:33497368
- Tspan12 (tetraspanin 12): implicated, TAS (Tspan12<tm1Wye>) PMID:20159112
- Ctnnb1 (catenin beta 1): implicated, TAS (Ctnnb1<em1V>) PMID:33497368

Disease: exudative vitreoretinopathy
A retinal vascular disease characterized by the prevention of blood vessel formation at the edges of the retina and the hemorrhage of the blood vessels in the retina.
Identifier: DOID:0050535
Synonyms: familial exudative vitreoretinopathy; FEVR
Parent terms: is a retinal vascular disease; is a Hereditary Eye Diseases; is a Eye Abnormalities
Child terms with annotated genes: exudative vitreoretinopathy 7 (1); exudative vitreoretinopathy 5 (1); exudative vitreoretinopathy 6 (1); exudative vitreoretinopathy 4 (1); exudative vitreoretinopathy 1 (1); X-linked exudative vitreoretinopathy 2 (1)
